# pancreatic gastrinoma

Organism: Homo sapiens
Source: Harmonizome dataset DISEASES Text-mining Gene-Disease Association Evidence Scores
Set type: disease
Association: gene-disease associations from automated text-mining of biomedical literature
Measurement: association by text-mining

Genes (14):
- GAST (gastrin)
- PPP2R5B (protein phosphatase 2 regulatory subunit B'beta)
- MEN1 (menin 1)
- NRXN2 (neurexin 2)
- SST (somatostatin)
- GHSR (growth hormone secretagogue receptor)
- CHGA (chromogranin A)
- PYGM (glycogen phosphorylase, muscle associated)
- GRP (gastrin releasing peptide)
- PPY (pancreatic polypeptide)
- GAPDH (glyceraldehyde-3-phosphate dehydrogenase)
- GCG (glucagon)
- PTHLH (parathyroid hormone like hormone)
- POMC (proopiomelanocortin)
